microRNA set: AIF1L
Species: Homo sapiens
Database: miEAA, miRTarBase mature

microRNAs (2):
- hsa-miR-1229-3p
- hsa-miR-124-3p
